Gene group: Unclassified transmembrane receptors (TMR-U)
Species: Drosophila melanogaster
Database: FlyBase gene groups
Identifier: FBgg0001109
Parent terms: subgroup of Transmembrane receptors (TM-R)

Members (10):
- arr (arrow)
- dome (domeless)
- et (eye transformer)
- fra (frazzled)
- lili (lilipod)
- N (Notch)
- Nrt (Neurotactin)
- otk2 (off-track2)
- ptc (patched)
- unc-5 (unc-5)
